Organism: Xenopus laevis
Source: Alliance of Genome Resources disease annotations
Evidence codes: IEA electronic annotation

Associated genes (2):
- septin12.L (septin 12 L homeolog): implicated via orthology, IEA based on SEPTIN12 (Hsa)
- septin12.S (septin 12 S homeolog): implicated via orthology, IEA based on SEPTIN12 (Hsa)

Disease: spermatogenic failure 10
A spermatogenic failure that is characterized by defects in the annulus or the ring-like structure located at the distal end of the flagellar midpiece the autosomal dominant inheritance of that has material basis in mutation in the SEPT12 gene on chromosome 16p13.
Identifier: DOID:0070178
Synonyms: spermatogenic failure with defective sperm annulus; SPGF10
Parent terms: is a autosomal dominant disease; is a spermatogenic failure
